# regulation of cell size

Organism: Dictyostelium discoideum
Source: Gene Ontology annotations
Aspect: biological process
Evidence codes: ISS sequence or structural similarity

Any process that modulates the size of a cell.

Genes annotated directly (2):
- DDB_G0291948 (hypothetical protein): involved in, ISS
- DDB_G0283567 (hypothetical protein): involved in, ISS

Further genes annotated to more specific terms (8):
- clc (clathrin light chain)
- ap2a1-1 (adaptor-related protein complex 2, alpha subunit)
- ap2a1-2 (adaptor-related protein complex 2, alpha subunit)
- cln3 (Batten's disease protein Cln3 family protein)
- acgA (adenylate cyclase)
- clmA (ANTH domain-containing protein)
- p2xA (P2X receptor)
- DDB_G0274805 (SH3 domain-containing protein)

Identifier: GO:0008361
Synonyms: cell size control
Parent terms: is a regulation of cellular component size
Child terms with annotated genes: cell volume homeostasis (8)
